# West Nile fever

Organism: Mus musculus
Source: Alliance of Genome Resources disease annotations
Evidence codes: IEA electronic annotation

A viral infectious disease that results in infection, has material basis in West Nile virus (Orthoflavivirus nilense), which is transmitted by Culex and transmitted by Aedes mosquitoes. The infection has symptom fever, has symptom sore throat, has symptom headache, has symptom body ache, has symptom nausea, has symptom maculopapular rash and has symptom vomiting.

Associated genes (5):
- Ccr5 (C-C motif chemokine receptor 5): implicated via orthology, IEA based on CCR5 (Hsa)
- Kir3dl1 (killer cell immunoglobulin-like receptor, three domains, long cytoplasmic tail, 1): implicated via orthology, IEA based on KIR3DS1 (Hsa)
- Kir3dl2 (killer cell immunoglobulin-like receptor, three domains, long cytoplasmic tail, 2): implicated via orthology, IEA based on KIR3DS1 (Hsa)
- Rfc1 (replication factor C (activator 1) 1): implicated via orthology, IEA based on RFC1 (Hsa)
- S100b (S100 protein, beta polypeptide, neural): marker via orthology, IEA based on S100B (Hsa)

Identifier: DOID:2366
Synonyms: West Nile fever meningitis; West Nile Fever meningoencephalitis; West Nile Fever Myelitis; WEST NILE VIRUS, SUSCEPTIBILITY TO
Parent terms: is a Flavivirus Infections; is a Arbovirus Encephalitis
